antigen processing and presentation of exogenous antigen (GO:0019884)
Mus musculus, miEAA, GO Annotations indirect mature

microRNAs (2):
- mmu-miR-127-3p
- mmu-miR-155-5p
